Regulator: Hoxd1 (homeobox D1)
Species: Mus musculus
Database: RegNetwork

Targets (1):
- Ldb1 (LIM domain binding 1)
